microRNA set: LFNG
Species: Homo sapiens
Database: miEAA, miRTarBase mature

microRNAs (32):
hsa-miR-125a-3p hsa-miR-125a-5p hsa-miR-132-3p hsa-miR-146a-5p hsa-miR-181a-5p hsa-miR-196a-3p hsa-miR-27a-3p hsa-miR-27b-3p hsa-miR-3120-3p hsa-miR-329-3p hsa-miR-335-5p hsa-miR-362-3p hsa-miR-3622a-5p hsa-miR-3663-3p hsa-miR-3941 hsa-miR-4253 hsa-miR-4269 hsa-miR-4690-3p hsa-miR-513a-5p hsa-miR-545-3p hsa-miR-548aj-5p hsa-miR-548f-5p hsa-miR-548g-5p hsa-miR-548p hsa-miR-548x-5p
hsa-miR-552-3p hsa-miR-564 hsa-miR-5685 hsa-miR-603 hsa-miR-6715b-5p hsa-miR-6856-3p hsa-miR-6862-5p
